peptide antigen assembly with MHC class II protein complex
Homo sapiens, Gene Ontology annotations

The binding of a peptide to the antigen binding groove of an MHC class II protein complex.

Identifier: GO:0002503
Parent terms: is a peptide antigen assembly with MHC protein complex; part of MHC class II protein complex assembly; part of antigen processing and presentation of peptide antigen via MHC class II
Aspect: biological process
Evidence codes: IBA biological aspect of ancestor; IDA direct assay

Genes annotated directly (4):
- HLA-DMB (major histocompatibility complex, class II, DM beta): involved in, IDA PMID:22733780; IDA PMID:23260142; IDA PMID:7606781; IDA PMID:9075930; 1 more
- HLA-DRA (major histocompatibility complex, class II, DR alpha): involved in, IDA PMID:1448172; IDA PMID:22733780; IDA PMID:7606781; IBA
- HLA-DMA (major histocompatibility complex, class II, DM alpha): involved in, IDA PMID:22733780; IDA PMID:23260142; IDA PMID:7606781; IDA PMID:9075930; 1 more
- HLA-DRB1 (major histocompatibility complex, class II, DR beta 1): involved in, IDA PMID:1448172; IDA PMID:22733780; IDA PMID:7606781; IBA

Genes annotated directly: involved in, IBA (12):
- B2M (beta-2-microglobulin)
- HLA-DOA (major histocompatibility complex, class II, DO alpha)
- HLA-DOB (major histocompatibility complex, class II, DO beta)
- HLA-DPA1 (major histocompatibility complex, class II, DP alpha 1)
- HLA-DPB1 (major histocompatibility complex, class II, DP beta 1)
- HLA-DQA1 (major histocompatibility complex, class II, DQ alpha 1)
- HLA-DQA2 (major histocompatibility complex, class II, DQ alpha 2)
- HLA-DQB1 (major histocompatibility complex, class II, DQ beta 1)
- HLA-DQB2 (major histocompatibility complex, class II, DQ beta 2)
- HLA-DRB3 (major histocompatibility complex, class II, DR beta 3)
- HLA-DRB4 (major histocompatibility complex, class II, DR beta 4)
- HLA-DRB5 (major histocompatibility complex, class II, DR beta 5)
